actin cytoskeleton (GO:0015629) (part 1 of 2)
Homo sapiens, miEAA, GO Annotations indirect mature

microRNAs (1991):
hsa-let-7a-3p, hsa-let-7a-5p, hsa-let-7b-3p, hsa-let-7b-5p, hsa-let-7c-5p, hsa-let-7d-5p, hsa-let-7e-5p, hsa-let-7f-1-3p, hsa-let-7f-2-3p, hsa-let-7f-5p, hsa-let-7g-5p, hsa-let-7i-3p, hsa-let-7i-5p, hsa-miR-1-3p, hsa-miR-1-5p, hsa-miR-100-3p, hsa-miR-100-5p, hsa-miR-101-3p, hsa-miR-101-5p, hsa-miR-103a-2-5p, hsa-miR-103a-3p, hsa-miR-103b, hsa-miR-105-5p, hsa-miR-106a-3p, hsa-miR-106a-5p,
hsa-miR-106b-5p, hsa-miR-107, hsa-miR-10a-3p, hsa-miR-10a-5p, hsa-miR-10b-5p, hsa-miR-1178-3p, hsa-miR-1179, hsa-miR-1180-3p, hsa-miR-1180-5p, hsa-miR-1183, hsa-miR-1185-1-3p, hsa-miR-1185-2-3p, hsa-miR-1185-5p, hsa-miR-1193, hsa-miR-1197, hsa-miR-1199-5p, hsa-miR-1200, hsa-miR-1202, hsa-miR-1206, hsa-miR-1207-3p, hsa-miR-1207-5p, hsa-miR-1208, hsa-miR-122-3p, hsa-miR-122-5p, hsa-miR-1224-3p,
hsa-miR-1224-5p, hsa-miR-1225-3p, hsa-miR-1226-3p, hsa-miR-1226-5p, hsa-miR-1227-3p, hsa-miR-1227-5p, hsa-miR-1228-3p, hsa-miR-1229-3p, hsa-miR-1233-5p, hsa-miR-1234-3p, hsa-miR-1236-3p, hsa-miR-1236-5p, hsa-miR-1237-3p, hsa-miR-1237-5p, hsa-miR-1238-3p, hsa-miR-1238-5p, hsa-miR-124-3p, hsa-miR-124-5p, hsa-miR-1244, hsa-miR-1245a, hsa-miR-1245b-5p, hsa-miR-1247-3p, hsa-miR-1248, hsa-miR-1249-5p, hsa-miR-1250-3p,
hsa-miR-1251-5p, hsa-miR-1252-3p, hsa-miR-1252-5p, hsa-miR-1253, hsa-miR-1255b-2-3p, hsa-miR-1256, hsa-miR-1257, hsa-miR-1258, hsa-miR-125a-3p, hsa-miR-125a-5p, hsa-miR-125b-2-3p, hsa-miR-125b-5p, hsa-miR-126-3p, hsa-miR-126-5p, hsa-miR-1260b, hsa-miR-1262, hsa-miR-1264, hsa-miR-1266-5p, hsa-miR-1267, hsa-miR-1269a, hsa-miR-1269b, hsa-miR-127-5p, hsa-miR-1270, hsa-miR-1271-5p, hsa-miR-1272,
hsa-miR-1273c, hsa-miR-1273h-5p, hsa-miR-1275, hsa-miR-1276, hsa-miR-1277-3p, hsa-miR-1277-5p, hsa-miR-128-1-5p, hsa-miR-128-2-5p, hsa-miR-128-3p, hsa-miR-1281, hsa-miR-1282, hsa-miR-1285-3p, hsa-miR-1286, hsa-miR-1287-5p, hsa-miR-1288-3p, hsa-miR-1289, hsa-miR-129-1-3p, hsa-miR-129-2-3p, hsa-miR-129-5p, hsa-miR-1290, hsa-miR-1292-3p, hsa-miR-1293, hsa-miR-1294, hsa-miR-1295a, hsa-miR-1295b-3p,
hsa-miR-1295b-5p, hsa-miR-1296-5p, hsa-miR-1297, hsa-miR-1298-3p, hsa-miR-1298-5p, hsa-miR-1299, hsa-miR-1301-3p, hsa-miR-1302, hsa-miR-1303, hsa-miR-1304-3p, hsa-miR-1304-5p, hsa-miR-1305, hsa-miR-1306-5p, hsa-miR-1307-3p, hsa-miR-130a-3p, hsa-miR-130a-5p, hsa-miR-130b-3p, hsa-miR-130b-5p, hsa-miR-132-3p, hsa-miR-1321, hsa-miR-1322, hsa-miR-1323, hsa-miR-133a-3p, hsa-miR-133a-5p, hsa-miR-133b,
hsa-miR-134-3p, hsa-miR-1343-3p, hsa-miR-1343-5p, hsa-miR-135a-5p, hsa-miR-135b-3p, hsa-miR-135b-5p, hsa-miR-136-3p, hsa-miR-136-5p, hsa-miR-137-3p, hsa-miR-138-1-3p, hsa-miR-138-2-3p, hsa-miR-138-5p, hsa-miR-139-3p, hsa-miR-139-5p, hsa-miR-140-3p, hsa-miR-140-5p, hsa-miR-141-3p, hsa-miR-141-5p, hsa-miR-142-3p, hsa-miR-142-5p, hsa-miR-143-3p, hsa-miR-143-5p, hsa-miR-144-3p, hsa-miR-144-5p, hsa-miR-145-3p,
hsa-miR-145-5p, hsa-miR-1468-3p, hsa-miR-146a-3p, hsa-miR-146a-5p, hsa-miR-146b-3p, hsa-miR-146b-5p, hsa-miR-1470, hsa-miR-147a, hsa-miR-147b-3p, hsa-miR-148a-3p, hsa-miR-148b-3p, hsa-miR-149-3p, hsa-miR-149-5p, hsa-miR-150-5p, hsa-miR-151a-5p, hsa-miR-151b, hsa-miR-152-3p, hsa-miR-152-5p, hsa-miR-153-3p, hsa-miR-153-5p, hsa-miR-1537-5p, hsa-miR-1538, hsa-miR-154-3p, hsa-miR-154-5p, hsa-miR-155-3p,
hsa-miR-155-5p, hsa-miR-1587, hsa-miR-15a-3p, hsa-miR-15a-5p, hsa-miR-15b-3p, hsa-miR-15b-5p, hsa-miR-16-1-3p, hsa-miR-16-2-3p, hsa-miR-16-5p, hsa-miR-17-3p, hsa-miR-17-5p, hsa-miR-181a-2-3p, hsa-miR-181a-5p, hsa-miR-181b-2-3p, hsa-miR-181b-3p, hsa-miR-181b-5p, hsa-miR-181c-3p, hsa-miR-181c-5p, hsa-miR-181d-5p, hsa-miR-182-3p, hsa-miR-182-5p, hsa-miR-1827, hsa-miR-183-3p, hsa-miR-183-5p, hsa-miR-184,
hsa-miR-185-3p, hsa-miR-185-5p, hsa-miR-186-3p, hsa-miR-186-5p, hsa-miR-187-3p, hsa-miR-187-5p, hsa-miR-188-3p, hsa-miR-188-5p, hsa-miR-18a-3p, hsa-miR-18a-5p, hsa-miR-18b-3p, hsa-miR-18b-5p, hsa-miR-1908-5p, hsa-miR-1909-3p, hsa-miR-1909-5p, hsa-miR-190a-3p, hsa-miR-191-3p, hsa-miR-191-5p, hsa-miR-1910-3p, hsa-miR-1910-5p, hsa-miR-1912-3p, hsa-miR-1913, hsa-miR-1914-3p, hsa-miR-1914-5p, hsa-miR-1915-3p,
hsa-miR-1915-5p, hsa-miR-192-3p, hsa-miR-192-5p, hsa-miR-193a-3p, hsa-miR-193a-5p, hsa-miR-193b-3p, hsa-miR-193b-5p, hsa-miR-194-3p, hsa-miR-194-5p, hsa-miR-195-3p, hsa-miR-195-5p, hsa-miR-196a-3p, hsa-miR-196a-5p, hsa-miR-196b-5p, hsa-miR-197-3p, hsa-miR-197-5p, hsa-miR-1972, hsa-miR-1976, hsa-miR-199a-3p, hsa-miR-199a-5p, hsa-miR-199b-5p, hsa-miR-19a-3p, hsa-miR-19a-5p, hsa-miR-19b-1-5p, hsa-miR-19b-2-5p,
hsa-miR-19b-3p, hsa-miR-200a-3p, hsa-miR-200a-5p, hsa-miR-200b-3p, hsa-miR-200b-5p, hsa-miR-200c-3p, hsa-miR-200c-5p, hsa-miR-202-3p, hsa-miR-202-5p, hsa-miR-203a-3p, hsa-miR-203a-5p, hsa-miR-203b-3p, hsa-miR-203b-5p, hsa-miR-204-3p, hsa-miR-204-5p, hsa-miR-205-3p, hsa-miR-205-5p, hsa-miR-2052, hsa-miR-2053, hsa-miR-2054, hsa-miR-206, hsa-miR-208a-3p, hsa-miR-208a-5p, hsa-miR-208b-3p, hsa-miR-208b-5p,
hsa-miR-20a-5p, hsa-miR-20b-5p, hsa-miR-21-5p, hsa-miR-210-5p, hsa-miR-211-3p, hsa-miR-211-5p, hsa-miR-2110, hsa-miR-2113, hsa-miR-2114-3p, hsa-miR-2115-3p, hsa-miR-2115-5p, hsa-miR-2116-3p, hsa-miR-2116-5p, hsa-miR-2117, hsa-miR-212-5p, hsa-miR-214-3p, hsa-miR-215-3p, hsa-miR-215-5p, hsa-miR-216a-3p, hsa-miR-216a-5p, hsa-miR-216b-3p, hsa-miR-216b-5p, hsa-miR-218-1-3p, hsa-miR-218-5p, hsa-miR-219a-1-3p,
hsa-miR-219a-2-3p, hsa-miR-219b-3p, hsa-miR-22-3p, hsa-miR-22-5p, hsa-miR-221-3p, hsa-miR-221-5p, hsa-miR-222-3p, hsa-miR-222-5p, hsa-miR-223-3p, hsa-miR-223-5p, hsa-miR-224-3p, hsa-miR-224-5p, hsa-miR-2276-3p, hsa-miR-2276-5p, hsa-miR-2278, hsa-miR-2355-3p, hsa-miR-2355-5p, hsa-miR-2392, hsa-miR-23a-3p, hsa-miR-23a-5p, hsa-miR-23b-3p, hsa-miR-23b-5p, hsa-miR-23c, hsa-miR-24-1-5p, hsa-miR-24-2-5p,
hsa-miR-24-3p, hsa-miR-2467-3p, hsa-miR-2467-5p, hsa-miR-25-3p, hsa-miR-25-5p, hsa-miR-2681-5p, hsa-miR-2682-3p, hsa-miR-2682-5p, hsa-miR-26a-1-3p, hsa-miR-26a-2-3p, hsa-miR-26a-5p, hsa-miR-26b-3p, hsa-miR-26b-5p, hsa-miR-27a-3p, hsa-miR-27b-3p, hsa-miR-28-5p, hsa-miR-2861, hsa-miR-296-3p, hsa-miR-296-5p, hsa-miR-297, hsa-miR-298, hsa-miR-299-3p, hsa-miR-299-5p, hsa-miR-29a-3p, hsa-miR-29b-2-5p,
hsa-miR-29b-3p, hsa-miR-29c-3p, hsa-miR-301a-3p, hsa-miR-301a-5p, hsa-miR-301b-3p, hsa-miR-301b-5p, hsa-miR-302a-3p, hsa-miR-302a-5p, hsa-miR-302b-3p, hsa-miR-302c-3p, hsa-miR-302c-5p, hsa-miR-302d-3p, hsa-miR-302e, hsa-miR-302f, hsa-miR-3064-5p, hsa-miR-3065-3p, hsa-miR-3074-3p, hsa-miR-3074-5p, hsa-miR-30a-3p, hsa-miR-30a-5p, hsa-miR-30b-3p, hsa-miR-30b-5p, hsa-miR-30c-1-3p, hsa-miR-30c-2-3p, hsa-miR-30c-5p,
hsa-miR-30d-3p, hsa-miR-30d-5p, hsa-miR-30e-3p, hsa-miR-30e-5p, hsa-miR-31-5p, hsa-miR-3116, hsa-miR-3119, hsa-miR-3120-3p, hsa-miR-3121-3p, hsa-miR-3121-5p, hsa-miR-3122, hsa-miR-3123, hsa-miR-3124-3p, hsa-miR-3125, hsa-miR-3126-5p, hsa-miR-3127-5p, hsa-miR-3128, hsa-miR-3130-3p, hsa-miR-3131, hsa-miR-3132, hsa-miR-3133, hsa-miR-3134, hsa-miR-3135a, hsa-miR-3135b, hsa-miR-3136-3p,
hsa-miR-3136-5p, hsa-miR-3137, hsa-miR-3139, hsa-miR-3140-3p, hsa-miR-3141, hsa-miR-3142, hsa-miR-3143, hsa-miR-3144-3p, hsa-miR-3144-5p, hsa-miR-3145-3p, hsa-miR-3145-5p, hsa-miR-3148, hsa-miR-3149, hsa-miR-3150a-3p, hsa-miR-3150b-3p, hsa-miR-3151-3p, hsa-miR-3151-5p, hsa-miR-3152-3p, hsa-miR-3152-5p, hsa-miR-3153, hsa-miR-3154, hsa-miR-3155a, hsa-miR-3155b, hsa-miR-3156-3p, hsa-miR-3157-3p,
hsa-miR-3157-5p, hsa-miR-3159, hsa-miR-3160-3p, hsa-miR-3160-5p, hsa-miR-3161, hsa-miR-3162-3p, hsa-miR-3162-5p, hsa-miR-3163, hsa-miR-3164, hsa-miR-3165, hsa-miR-3167, hsa-miR-3169, hsa-miR-3170, hsa-miR-3173-3p, hsa-miR-3173-5p, hsa-miR-3174, hsa-miR-3175, hsa-miR-3176, hsa-miR-3178, hsa-miR-3179, hsa-miR-3180, hsa-miR-3180-3p, hsa-miR-3180-5p, hsa-miR-3182, hsa-miR-3183,
hsa-miR-3184-5p, hsa-miR-3185, hsa-miR-3187-3p, hsa-miR-3187-5p, hsa-miR-3189-3p, hsa-miR-3190-3p, hsa-miR-3190-5p, hsa-miR-3191-3p, hsa-miR-3191-5p, hsa-miR-3192-3p, hsa-miR-3192-5p, hsa-miR-3194-3p, hsa-miR-3194-5p, hsa-miR-3195, hsa-miR-3196, hsa-miR-3198, hsa-miR-3199, hsa-miR-32-3p, hsa-miR-32-5p, hsa-miR-3200-3p, hsa-miR-3200-5p, hsa-miR-3202, hsa-miR-320a-3p, hsa-miR-320b, hsa-miR-320c,
hsa-miR-320d, hsa-miR-320e, hsa-miR-323a-3p, hsa-miR-323a-5p, hsa-miR-323b-5p, hsa-miR-324-3p, hsa-miR-324-5p, hsa-miR-325, hsa-miR-326, hsa-miR-328-3p, hsa-miR-328-5p, hsa-miR-329-3p, hsa-miR-329-5p, hsa-miR-330-3p, hsa-miR-330-5p, hsa-miR-331-3p, hsa-miR-331-5p, hsa-miR-335-3p, hsa-miR-335-5p, hsa-miR-337-3p, hsa-miR-338-3p, hsa-miR-338-5p, hsa-miR-339-5p, hsa-miR-33a-3p, hsa-miR-33a-5p,
hsa-miR-33b-3p, hsa-miR-33b-5p, hsa-miR-340-3p, hsa-miR-342-3p, hsa-miR-342-5p, hsa-miR-346, hsa-miR-34a-3p, hsa-miR-34a-5p, hsa-miR-34b-3p, hsa-miR-34b-5p, hsa-miR-34c-3p, hsa-miR-34c-5p, hsa-miR-3529-3p, hsa-miR-3529-5p, hsa-miR-3605-5p, hsa-miR-3606-3p, hsa-miR-3606-5p, hsa-miR-3609, hsa-miR-361-3p, hsa-miR-361-5p, hsa-miR-3610, hsa-miR-3611, hsa-miR-3612, hsa-miR-3613-3p, hsa-miR-3613-5p,
hsa-miR-3614-3p, hsa-miR-3614-5p, hsa-miR-3615, hsa-miR-3616-3p, hsa-miR-3616-5p, hsa-miR-3617-3p, hsa-miR-3617-5p, hsa-miR-3619-5p, hsa-miR-362-3p, hsa-miR-3620-3p, hsa-miR-3620-5p, hsa-miR-3621, hsa-miR-3622a-3p, hsa-miR-3622b-3p, hsa-miR-3622b-5p, hsa-miR-363-3p, hsa-miR-363-5p, hsa-miR-3646, hsa-miR-3650, hsa-miR-3652, hsa-miR-3658, hsa-miR-365a-3p, hsa-miR-365a-5p, hsa-miR-365b-3p, hsa-miR-365b-5p,
hsa-miR-3660, hsa-miR-3661, hsa-miR-3662, hsa-miR-3663-3p, hsa-miR-3663-5p, hsa-miR-3664-3p, hsa-miR-3664-5p, hsa-miR-3665, hsa-miR-3666, hsa-miR-3667-3p, hsa-miR-3668, hsa-miR-367-3p, hsa-miR-367-5p, hsa-miR-3671, hsa-miR-3672, hsa-miR-3677-3p, hsa-miR-3677-5p, hsa-miR-3679-3p, hsa-miR-3679-5p, hsa-miR-3680-3p, hsa-miR-3681-3p, hsa-miR-3681-5p, hsa-miR-3682-3p, hsa-miR-3684, hsa-miR-3685,
hsa-miR-3686, hsa-miR-3688-3p, hsa-miR-3688-5p, hsa-miR-3689a-3p, hsa-miR-3689b-3p, hsa-miR-3689c, hsa-miR-3689d, hsa-miR-369-3p, hsa-miR-3690, hsa-miR-3691-3p, hsa-miR-3692-3p, hsa-miR-3692-5p, hsa-miR-370-3p, hsa-miR-370-5p, hsa-miR-3714, hsa-miR-371a-3p, hsa-miR-371a-5p, hsa-miR-371b-3p, hsa-miR-371b-5p, hsa-miR-372-3p, hsa-miR-372-5p, hsa-miR-373-3p, hsa-miR-373-5p, hsa-miR-374a-3p, hsa-miR-374a-5p,
hsa-miR-374b-3p, hsa-miR-374b-5p, hsa-miR-374c-3p, hsa-miR-374c-5p, hsa-miR-375-3p, hsa-miR-376a-3p, hsa-miR-376a-5p, hsa-miR-376b-3p, hsa-miR-376c-3p, hsa-miR-377-3p, hsa-miR-377-5p, hsa-miR-378a-3p, hsa-miR-378a-5p, hsa-miR-378b, hsa-miR-378c, hsa-miR-378d, hsa-miR-378e, hsa-miR-378f, hsa-miR-378g, hsa-miR-378h, hsa-miR-378i, hsa-miR-378j, hsa-miR-379-3p, hsa-miR-379-5p, hsa-miR-380-3p,
hsa-miR-380-5p, hsa-miR-382-3p, hsa-miR-383-5p, hsa-miR-384, hsa-miR-3907, hsa-miR-3908, hsa-miR-3910, hsa-miR-3911, hsa-miR-3912-3p, hsa-miR-3912-5p, hsa-miR-3913-5p, hsa-miR-3914, hsa-miR-3915, hsa-miR-3916, hsa-miR-3917, hsa-miR-3918, hsa-miR-3919, hsa-miR-3921, hsa-miR-3922-5p, hsa-miR-3924, hsa-miR-3925-3p, hsa-miR-3925-5p, hsa-miR-3926, hsa-miR-3927-3p, hsa-miR-3927-5p,
hsa-miR-3928-3p, hsa-miR-3929, hsa-miR-3934-3p, hsa-miR-3934-5p, hsa-miR-3935, hsa-miR-3936, hsa-miR-3937, hsa-miR-3940-3p, hsa-miR-3941, hsa-miR-3942-5p, hsa-miR-3944-5p, hsa-miR-3960, hsa-miR-3972, hsa-miR-3973, hsa-miR-3977, hsa-miR-3978, hsa-miR-409-3p, hsa-miR-410-3p, hsa-miR-410-5p, hsa-miR-411-3p, hsa-miR-411-5p, hsa-miR-412-3p, hsa-miR-421, hsa-miR-422a, hsa-miR-423-3p,
hsa-miR-423-5p, hsa-miR-424-5p, hsa-miR-425-5p, hsa-miR-4251, hsa-miR-4252, hsa-miR-4253, hsa-miR-4254, hsa-miR-4255, hsa-miR-4257, hsa-miR-4259, hsa-miR-4260, hsa-miR-4261, hsa-miR-4262, hsa-miR-4263, hsa-miR-4264, hsa-miR-4265, hsa-miR-4267, hsa-miR-4269, hsa-miR-4270, hsa-miR-4271, hsa-miR-4273, hsa-miR-4274, hsa-miR-4276, hsa-miR-4279, hsa-miR-4280,
hsa-miR-4282, hsa-miR-4283, hsa-miR-4284, hsa-miR-4286, hsa-miR-4287, hsa-miR-4288, hsa-miR-4289, hsa-miR-429, hsa-miR-4290, hsa-miR-4291, hsa-miR-4292, hsa-miR-4293, hsa-miR-4294, hsa-miR-4295, hsa-miR-4296, hsa-miR-4297, hsa-miR-4298, hsa-miR-4300, hsa-miR-4301, hsa-miR-4302, hsa-miR-4303, hsa-miR-4304, hsa-miR-4306, hsa-miR-4307, hsa-miR-4308,
hsa-miR-4309, hsa-miR-431-5p, hsa-miR-4310, hsa-miR-4311, hsa-miR-4312, hsa-miR-4313, hsa-miR-4314, hsa-miR-4316, hsa-miR-4317, hsa-miR-4318, hsa-miR-432-3p, hsa-miR-4322, hsa-miR-4324, hsa-miR-4325, hsa-miR-4326, hsa-miR-4327, hsa-miR-4328, hsa-miR-4329, hsa-miR-433-3p, hsa-miR-4330, hsa-miR-4418, hsa-miR-4420, hsa-miR-4421, hsa-miR-4422, hsa-miR-4423-5p,
hsa-miR-4424, hsa-miR-4427, hsa-miR-4428, hsa-miR-4429, hsa-miR-4430, hsa-miR-4432, hsa-miR-4433a-3p, hsa-miR-4433a-5p, hsa-miR-4433b-3p, hsa-miR-4433b-5p, hsa-miR-4434, hsa-miR-4435, hsa-miR-4436a, hsa-miR-4436b-3p, hsa-miR-4436b-5p, hsa-miR-4437, hsa-miR-4438, hsa-miR-4439, hsa-miR-4441, hsa-miR-4443, hsa-miR-4444, hsa-miR-4445-5p, hsa-miR-4446-3p, hsa-miR-4446-5p, hsa-miR-4447,
hsa-miR-4448, hsa-miR-4450, hsa-miR-4451, hsa-miR-4452, hsa-miR-4453, hsa-miR-4454, hsa-miR-4455, hsa-miR-4457, hsa-miR-4458, hsa-miR-4460, hsa-miR-4462, hsa-miR-4463, hsa-miR-4464, hsa-miR-4465, hsa-miR-4467, hsa-miR-4468, hsa-miR-4469, hsa-miR-4472, hsa-miR-4473, hsa-miR-4474-5p, hsa-miR-4476, hsa-miR-4477a, hsa-miR-4478, hsa-miR-4479, hsa-miR-448,
hsa-miR-4480, hsa-miR-4481, hsa-miR-4482-3p, hsa-miR-4483, hsa-miR-4484, hsa-miR-4485-5p, hsa-miR-4486, hsa-miR-4487, hsa-miR-4488, hsa-miR-4489, hsa-miR-4490, hsa-miR-4491, hsa-miR-4492, hsa-miR-4493, hsa-miR-4494, hsa-miR-4495, hsa-miR-4496, hsa-miR-4497, hsa-miR-4498, hsa-miR-449a, hsa-miR-449b-3p, hsa-miR-449b-5p, hsa-miR-449c-5p, hsa-miR-4500, hsa-miR-4503,
hsa-miR-4505, hsa-miR-4508, hsa-miR-4509, hsa-miR-450a-1-3p, hsa-miR-450a-2-3p, hsa-miR-450b-3p, hsa-miR-450b-5p, hsa-miR-4510, hsa-miR-4511, hsa-miR-4512, hsa-miR-4513, hsa-miR-4514, hsa-miR-4515, hsa-miR-4516, hsa-miR-4517, hsa-miR-4518, hsa-miR-4519, hsa-miR-451b, hsa-miR-452-5p, hsa-miR-4520-5p, hsa-miR-4524a-3p, hsa-miR-4524a-5p, hsa-miR-4524b-3p, hsa-miR-4524b-5p, hsa-miR-4525,
hsa-miR-4526, hsa-miR-4528, hsa-miR-4529-3p, hsa-miR-4529-5p, hsa-miR-4530, hsa-miR-4531, hsa-miR-4533, hsa-miR-4534, hsa-miR-4536-3p, hsa-miR-4537, hsa-miR-4538, hsa-miR-4539, hsa-miR-454-3p, hsa-miR-454-5p, hsa-miR-4540, hsa-miR-455-3p, hsa-miR-455-5p, hsa-miR-4632-5p, hsa-miR-4633-5p, hsa-miR-4635, hsa-miR-4636, hsa-miR-4637, hsa-miR-4638-5p, hsa-miR-4639-3p, hsa-miR-4640-5p,
hsa-miR-4643, hsa-miR-4644, hsa-miR-4645-3p, hsa-miR-4645-5p, hsa-miR-4646-3p, hsa-miR-4646-5p, hsa-miR-4648, hsa-miR-4649-3p, hsa-miR-4650-3p, hsa-miR-4650-5p, hsa-miR-4651, hsa-miR-4652-5p, hsa-miR-4653-3p, hsa-miR-4653-5p, hsa-miR-4654, hsa-miR-4655-3p, hsa-miR-4656, hsa-miR-4657, hsa-miR-4658, hsa-miR-4659a-3p, hsa-miR-4659a-5p, hsa-miR-4659b-3p, hsa-miR-4659b-5p, hsa-miR-466, hsa-miR-4661-5p,
hsa-miR-4662a-5p, hsa-miR-4663, hsa-miR-4664-5p, hsa-miR-4665-5p, hsa-miR-4666a-5p, hsa-miR-4667-3p, hsa-miR-4667-5p, hsa-miR-4668-3p, hsa-miR-4668-5p, hsa-miR-4669, hsa-miR-4671-3p, hsa-miR-4671-5p, hsa-miR-4672, hsa-miR-4673, hsa-miR-4675, hsa-miR-4676-3p, hsa-miR-4676-5p, hsa-miR-4677-5p, hsa-miR-4678, hsa-miR-4679, hsa-miR-4680-3p, hsa-miR-4680-5p, hsa-miR-4681, hsa-miR-4684-3p, hsa-miR-4684-5p,
hsa-miR-4685-3p, hsa-miR-4685-5p, hsa-miR-4686, hsa-miR-4687-3p, hsa-miR-4687-5p, hsa-miR-4688, hsa-miR-4689, hsa-miR-4690-3p, hsa-miR-4690-5p, hsa-miR-4691-3p, hsa-miR-4691-5p, hsa-miR-4692, hsa-miR-4693-3p, hsa-miR-4693-5p, hsa-miR-4694-3p, hsa-miR-4694-5p, hsa-miR-4695-3p, hsa-miR-4695-5p, hsa-miR-4696, hsa-miR-4697-3p, hsa-miR-4697-5p, hsa-miR-4698, hsa-miR-4699-3p, hsa-miR-4699-5p, hsa-miR-4700-5p,
hsa-miR-4701-3p, hsa-miR-4701-5p, hsa-miR-4703-3p, hsa-miR-4703-5p, hsa-miR-4704-3p, hsa-miR-4704-5p, hsa-miR-4705, hsa-miR-4706, hsa-miR-4707-3p, hsa-miR-4707-5p, hsa-miR-4709-3p, hsa-miR-4709-5p, hsa-miR-4710, hsa-miR-4711-3p, hsa-miR-4713-3p, hsa-miR-4713-5p, hsa-miR-4714-5p, hsa-miR-4715-5p, hsa-miR-4716-3p, hsa-miR-4716-5p, hsa-miR-4717-3p, hsa-miR-4717-5p, hsa-miR-4718, hsa-miR-4719, hsa-miR-4720-5p,
hsa-miR-4722-3p, hsa-miR-4722-5p, hsa-miR-4723-3p, hsa-miR-4723-5p, hsa-miR-4724-3p, hsa-miR-4724-5p, hsa-miR-4725-3p, hsa-miR-4726-3p, hsa-miR-4726-5p, hsa-miR-4727-3p, hsa-miR-4727-5p, hsa-miR-4728-3p, hsa-miR-4728-5p, hsa-miR-4729, hsa-miR-4731-3p, hsa-miR-4731-5p, hsa-miR-4732-3p, hsa-miR-4733-3p, hsa-miR-4733-5p, hsa-miR-4734, hsa-miR-4735-3p, hsa-miR-4735-5p, hsa-miR-4736, hsa-miR-4738-3p, hsa-miR-4739
